# DGS2

Organism: Homo sapiens
Source: miEAA, miRTarBase mature

microRNAs (41):
- hsa-miR-122b-5p
- hsa-miR-1246
- hsa-miR-1277-3p
- hsa-miR-128-3p
- hsa-miR-142-3p
- hsa-miR-181a-5p
- hsa-miR-181b-5p
- hsa-miR-181c-5p
- hsa-miR-181d-5p
- hsa-miR-216a-3p
- hsa-miR-342-3p
- hsa-miR-3658
- hsa-miR-3681-3p
- hsa-miR-4262
- hsa-miR-4272
- hsa-miR-4302
- hsa-miR-449b-3p
- hsa-miR-4691-3p
- hsa-miR-4764-5p
- hsa-miR-505-3p
- hsa-miR-548ac
- hsa-miR-548ae-3p
- hsa-miR-548ah-3p
- hsa-miR-548aj-3p
- hsa-miR-548am-3p
- hsa-miR-548aq-3p
- hsa-miR-548at-5p
- hsa-miR-548bb-3p
- hsa-miR-548d-3p
- hsa-miR-548h-3p
- hsa-miR-548j-3p
- hsa-miR-548x-3p
- hsa-miR-548z
- hsa-miR-580-3p
- hsa-miR-592
- hsa-miR-597-5p
- hsa-miR-6512-3p
- hsa-miR-6720-5p
- hsa-miR-6849-3p
- hsa-miR-8076
- hsa-miR-95-3p
